metabolic compound salvage
Escherichia coli K-12, Gene Ontology annotations

Any process which produces a useful metabolic compound from derivatives of it without de novo synthesis, as carried out by individual cells.

Identifier: GO:0043094
Parent terms: is a biosynthetic process
Child terms with annotated genes: pyrimidine-containing compound salvage (10); pyridoxal 5'-phosphate salvage (3); purine-containing compound salvage (15); amino acid salvage (3); nucleotide salvage (18); nucleoside salvage (7)
Aspect: biological process
Evidence codes: IEA electronic annotation

Genes annotated directly (2):
- deoB (phosphopentomutase): involved in, IEA
- yhfW (putative mutase YhfW): involved in, IEA

Further genes annotated to more specific terms (32):
- add (adenosine deaminase)
- adk (adenylate kinase)
- amn (AMP nucleosidase)
- apt (adenine phosphoribosyltransferase)
- dgt (dGTP triphosphohydrolase)
- ggt (glutathione hydrolase proenzyme)
- gpt (xanthine-guanine phsophoribosyltransferase)
- gsk (inosine/guanosine kinase)
- guaC (GMP reductase)
- hpt (hypoxanthine phosphoribosyltransferase)
- metE (cobalamin-independent homocysteine transmethylase)
- metH (cobalamin-dependent methionine synthase)
- nadD (nicotinate-nucleotide adenylyltransferase)
- nadE (NH3-dependent NAD(+) synthetase)
- pdxI (pyridoxal reductase)
- pdxK (pyridoxine/pyridoxal/pyridoxamine kinase)
- pdxY (pyridoxal kinase 2)
- pncA (nicotinamidase)
- pncB (nicotinate phosphoribosyltransferase)
- tdk (thymidine/deoxyuridine kinase)
- thiD (bifunctional hydroxymethylpyrimidine kinase/phosphomethylpyrimidine kinase)
- thiM (hydroxyethylthiazole kinase)
- udk (uridine/cytidine kinase)
- udp (uridine phosphorylase)
- upp (uracil phosphoribosyltransferase)
- xapA (xanthosine phosphorylase)
- xdhA (putative xanthine dehydrogenase molybdenum-binding subunit XdhA)
- xdhB (putative xanthine dehydrogenase FAD-binding subunit XdhB)
- xdhC (putative xanthine dehydrogenase)
- yfbR (dCMP phosphohydrolase)
- yhhQ (queuosine precursor transporter)
- yjjG (pyrimidine 5'-nucleotidase YjjG)
